Organism: Homo sapiens
Source: Rat Genome Database disease ontology annotations
Evidence codes: IAGP association of genotype and phenotype

Genes annotated directly (1):
- MYSM1 (Myb like, SWIRM and MPN domains 1): IAGP from ClinVar; IAGP from OMIM; IAGP from ClinVar PMID:16199547; 4 more

Disease: Bone Marrow Failure Syndrome 4
Autosomal recessive disorder characterized by early-onset anemia, leukopenia, and decreased B cells, resulting in the necessity for red cell transfusion and sometimes causing an increased susceptibility to infection. (OMIM)
Identifier: DOID:9006327
Synonyms: BMFS4
Parent terms: is a Congenital Bone Marrow Failure Syndromes
